Organism: Caenorhabditis elegans
Source: WormEnrichr library Coexpression Predicted GO Molecular Function 2018
Set type: genes predicted for the term from their co-expression with genes already linked to it

Genes (96):
abt-2 abt-4 AC3.5 ace-2 aco-2 alh-11 alh-6 B0303.11 bar-1 bcat-1 C04E12.4 C14H10.3 C18B2.5 C27A7.5 C38H2.2 cpna-1 cpz-2 csq-1 ctsa-2 ctsa-3.1 dapk-1 dhcr-24 ears-1 eat-6 ech-5
eelo-2 eppl-1 exc-15 F56F10.1 fard-1 fshr-1 gba-1 gcp-2.1 gcst-1 gldc-1 glna-1 glt-1 gly-5 gon-1 gon-2 got-1.2 H03A11.2 haf-4 haf-7 haf-9 him-4 hpo-29 inx-16 ipgm-1 itr-1
K02F3.2 kcc-1 kcc-2 kdin-1 ketn-1 klp-4 mca-3 mct-3 men-1 mrp-1 mrp-2 nep-2 nhl-1 nhx-8 nuo-5 oatr-1 pbo-4 pcp-1 pcp-2 pcp-3 pcp-4 pde-6 pept-1 pezo-1 pgp-12
pgp-3 prdh-1 R07E3.1 sec-23 sma-10 spg-7 spl-1 T16G12.1 tat-2 trak-1 unc-22 uso-1 vha-5 vha-6 wars-1 Y16B4A.2 Y32F6A.4 Y47G6A.5 Y54E2A.4 Y70G10A.3 Y92H12A.2

Set: ATPase activity, coupled to transmembrane movement of substances (GO:0042626)
